Disease: Prominent nasal tip
Species: Homo sapiens
Database: DisGeNET, all sources
UMLS: C1856118
Class: Finding

Score 0.1 to 0.3 (13):
CHRNA7, COL2A1, KCNJ6, SYT1, TRPS1, PCGF2, ECEL1, ZEB2, OBSL1, AUTS2, ARID1B, PIGY, FLCN
